anterior spinal artery syndrome
Homo sapiens, Harmonizome dataset DISEASES Text-mining Gene-Disease Association Evidence Scores

Set type: disease
Association: gene-disease associations from automated text-mining of biomedical literature
Measurement: association by text-mining

Genes (12):
- SRP72 (signal recognition particle 72)
- WIPF2 (WAS/WASL interacting protein family member 2)
- HSPB1 (heat shock protein family B (small) member 1)
- CST7 (cystatin F)
- TCHH (trichohyalin)
- COL6A1 (collagen type VI alpha 1 chain)
- CRYAB (crystallin alpha B)
- F2 (coagulation factor II, thrombin)
- MBP (myelin basic protein)
- F5 (coagulation factor V)
- SERPINC1 (serpin family C member 1)
- PLAT (plasminogen activator, tissue type)
